Gene list: PMC9712627-supp Gr.276409.121 Supplemental Table S8.xlsx-Microglia Gene sets-UP IN BLOOD DERIVED TAM
Species: Homo sapiens
Database: Enrichr library Rummagene signatures
Study: PMC9712627
Set type: gene sets mined from supplementary tables of open-access papers
Resource: https://rummagene.com/

Labelled up (106):
ACSL1, AMPD2, ARHGAP18, ARID5B, ATP1B3, BCL2A1, BHLHE40, CALHM6, CD163, CPVL, CREM, CTSH, DPYD, DSE, DUSP2, ENG, F13A1, FABP5, FABP5P3, FCGBP, FCGR3A, FCGR3B, FILIP1L, FOSL2, FPR2,
FPR3, GALC, GBP1, GBP2, GBP3, GNG10, GPR84, GSTO1, GUK1, HAMP, HBEGF, HIF1A, HLA-DMA, HLA-DMB, HLA-DQA1, HLA-DQA2, HLA-DQB1, HLA-DQB2, HLA-DRA, HLA-DRB1, HLA-DRB3, HLA-DRB4, HLA-DRB5, IFI30, IFITM2,
IFITM3, LDHA, LGALS3BP, LITAF, LMNA, MAFB, METRNL, MGAT1, MS4A4A, MS4A4E, MS4A6A, MS4A6E, MSR1, MTHFD2, NAMPT, NPC2, OLFML2B, PDE4B, PGAM1, PGAM4, PLAUR, PLEK, PLIN2, PLTP, PPA1,
PTGER4, PTPN1, RAB20, RBPJ, RNASE2, RNASE3, RNASE6, RNF144B, RNF149, SDCBP, SELENOP, SERPINA1, SIGLEC10, SIGLEC11, SIGLEC16, SLC31A2, SMIM3, SOCS3, TAGLN2, TFRC, TGFBI, THBD, TMEM176A, TMEM176B, TMEM70,
TNFSF13, TPM4, TYMP, VAMP8, ZBTB16, ZNF267
